Thrombocytosis
Homo sapiens, Comparative Toxicogenomics Database

Identifier: MESH:D013922

Marker or mechanism genes (5):
- SH2B3 (SH2B adaptor protein 3): OMIM 187950
- JAK2 (Janus kinase 2): PMID 19287382, 19287384
- THPO (thrombopoietin): PMID 15813844, 33122006
- CALR (calreticulin): OMIM 187950
- MPL (MPL proto-oncogene, thrombopoietin receptor): PMID 15813844, 16484586
